Organism: Homo sapiens
Source: Harmonizome dataset PFOCR Pathway Figure Associations 2024
Set type: pathway
Association: protein-pathway associations extracted from figures in published literature
Measurement: association by literature curation

Genes (8):
- VEGFA (vascular endothelial growth factor A)
- P4HB (prolyl 4-hydroxylase subunit beta)
- EPO (erythropoietin)
- VHL (von Hippel-Lindau tumor suppressor)
- LDHA (lactate dehydrogenase A)
- HIF1A (hypoxia inducible factor 1 subunit alpha)
- SUMO1 (small ubiquitin like modifier 1)
- ARNT (aryl hydrocarbon receptor nuclear translocator)

Set: PMC2762706__F3
Hypoxia signaling pathway in DM patients 4d post-CPB/C (Pathway Figure Optical Character Recognition, )
Study: PMC2762706
Link: https://pfocr.wikipathways.org/figures/PMC2762706__F3.html
